# positive regulation of TORC1 signaling

Organism: Arabidopsis thaliana
Source: Gene Ontology annotations
Aspect: biological process
Evidence codes: IBA biological aspect of ancestor

Any process that activates or increases the frequency, rate or extent of TORC1 signaling.

Genes annotated directly (1):
- SEH1H (Transducin/WD40 repeat-like superfamily protein): involved in, IBA

Identifier: GO:1904263
Synonyms: positive regulation of TORC1 signal transduction; up regulation of TORC1 signal transduction; up regulation of TORC1 signaling; up-regulation of TORC1 signal transduction; up-regulation of TORC1 signaling; upregulation of TORC1 signal transduction
Parent terms: is a positive regulation of TOR signaling; is a regulation of TORC1 signaling
Regulates: positively regulates TORC1 signaling
